Transcription factor: SIX4 (SIX homeobox 4)
Species: Homo sapiens
Database: ChEA3 tissue library, breast
Content: genes co-expressed with the factor in samples of this tissue

Co-expressed genes (300):
MED13, TLK2, APPBP2, ZDHHC20, INTS2, CAND1, ZNF572, TRIM37, GAPVD1, ZNF217, CHD6, BRIP1, NCOA3, DHX40, RPS6KB1, HECTD1, SPOPL, DPY19L4, ZFP1, SOCS4, ZNF510, USP32, NRAS, PRELID3B, HEATR6,
SP3, ZBED6, SIKE1, ERCC6L2, ANKRD18EP, TOP2B, ARHGAP12, RBAK, RBM12B, PPP6R3, DDX6, CSDE1, CCDC117, SLC25A24, ZNF627, PPM1D, EIF4B, TRIQK, TUBD1, ZNF12, BRCA2, TMED8, B3GALNT1, HIPK1, RAB22A,
ASB7, KDM5B, NBN, ZNF148, LMBR1, CLTC, ADAMTS19, CSTF1, NMD3, PDIK1L, OTUD6B, MAP4K3, NUCKS1, SMG8, SACK1B, CHD8, ZNF252P, NSD1, TRPM7, FANCM, STYX, ZBTB6, VIRMA, GFRA1, EPB41L5,
ZFP62, USP37, DICER1, PSMD6, PPP4R2, ARPP19, SUPT16H, HACD3, STRBP, UBE4A, BAGE2, RAD54B, PARD6B, CPNE3, OXR1, ARID2, DMXL2, ACBD5, TOGARAM1, GNA13, ZMYND11, ATG2B, MTMR4, SPTSSB, LRRC58,
MREG, TBK1, PTBP3, TOPBP1, ALMS1, XPO1, GAN, AP1G1, SLC9A2, XPO4, NRCAM, SKA2, CAMSAP1, MIER3, FBXO34, MATR3, ZBTB41, SYNJ2BP, FAM91A1, ATXN7, RC3H2, NOL11, COIL, SYTL2, HMGN1,
ATMIN, DYRK2, ANKIB1, AP4E1, ZBTB33, MYO5C, SCAF8, SF3B3, ZMYM2, DNA2, NBEA, ZNF845, PPP1R15B, HLTF, RNF139, CCNT1, FAM199X, POLQ, MGA, KLHL11, IDE, TCFL5, GRHL2, RP11-382A20.3, SLC38A1,
BAG5, ZBTB10, GTF3C4, RLIM, ELK4, FAM106DP, RGS9BP, MIB1, AZIN1, CMTR2, IREB2, SP1, MSH6, STX17, XRN2, ARL5B, ZNF564, ZBTB11, SPICE1, ZNF484, MAP10, BIRC6, CRNKL1, RP5-1049G16.4, FANCD2,
PHLPP2, ZNF254, VSIG10, BCAS3, EPHA6, LARP4, PDE8A, ZNF138, TTF2, WDHD1, NECAB1, PEX13, SYDE2, PSPC1, ATAD2B, SETDB1, PPM1A, ATP9A, CEP15, FAM171B, ZC3H11A, UBR5, SMIM14, PRMT6, ISOC1,
SYTL5, INPP4B, NCBP1, ZZZ3, BLM, PARG, DCP2, H3C6, ZNF623, INTS8, SPPL2A, PPM1E, PPP1R3D, CDYL2, RPE, DNAJC13, ZNF443, ALG10, SBNO1, TMEM64, VHL, PDS5A, HENMT1, STAG1, ZFP90,
RPL30, DHX9, MPHOSPH9, LIN54, STAM2, BRWD1, RFWD3, TDRKH, PAPOLA, BCAS2, LRRC37A16P, NET1, FANCI, NRIP1, CEP350, G2E3, CCDC170, GABPB1, PLEKHF2, VEZF1, ZNF322, RNGTT, FTSJ3, MTFR1, ZNF286A,
SRSF1, THUMPD3, DCLRE1B, BOD1, RNF169, SMARCD2, ARFGEF2, NUP205, OSGIN2, TPTE, PANK3, NELFCD, FBXW11, UGDH, WDR20, PRC1, C2orf69, TATDN1, TRMT5, SET, SPIN1, HELZ, ALKBH1, ZBTB2, CEP192,
DCAF13, H3C8, SYT10, LRPPRC, ZNF624, H2BC6, RANBP17, PPAT, SNX4, C3orf38, COG3, OCLN, DSCAM, VMA21, STX6, TYW2, RBM27, SAMD15, PPM1H, ZNF887P, KLHL28, EXOC6, GTF2A1, MSH2, FUT9
